Macrophage, Ovarian follicle, Follicular Lymphoma
Homo sapiens, CellMarker 2.0

Cell Ontology: CL:0000235
Papers: Lack of intrafollicular memory CD4 + T cells is predictive of early clinical failure in newly diagnosed follicular lymphoma. Blood cancer journal 2021 (PMID 34267181)
Tissue: Ovarian follicle
Condition: Follicular Lymphoma

Marker genes (3):
- CD14 (CD14 molecule): review (PMID 34267181)
- SIRPα: review (PMID 34267181)
- CD68 (CD68 molecule): review (PMID 34267181)
